PKNOX1 (PBX/knotted 1 homeobox 1)
Homo sapiens, ChEA3 tissue library, ovary

Content: genes co-expressed with the factor in samples of this tissue

Co-expressed genes (300):
RP11-154D3.1, CTD-2311B13.10, RASGEF1A, CTC-543D15.1, AC007325.3, AC023491.1, R3HDM2, SIRPAP1, MAS1, SRSF11, GPR35, USP17L5, KRT8P29, USP17L27, USP17L28, USP17L29, USP17L30, OR13E1P, SS18L1, CTD-3105H18.18, TCEAL2, KLF2P1, AC012501.3, KRT16P4, RP1-281H8.3,
RP11-252A24.2, UBE2NP1, AC092646.2, ENPP7P6, AC115115.4, ARSFP1, SLC6A4, RP11-1360M22.10, UCMA, RP11-325M4.2, SLC39A6, RP11-14J7.7, ACCS, RP11-363H12.1, SLX9P1, RP11-478L17.1, RP4-562J12.1, CTD-2014N11.1, RP11-163E9.2, MRPS14, RP11-125H8.1, RP11-552O4.2, MYMK, RP11-146N23.1, ANXA2P1,
OR7E105P, USP17L12, CTSL3P, RANP7, OR5J1P, RAD17P1, AP000925.2, SRP68P2, RP11-84O12.2, BSND, AP1B1P1, AC013470.8, RAP1AP, RP11-346J10.3, CFAP53, RP11-297L17.6, TREML1, RPS3AP24, ATP5F1AP10, IGLV2-34, WWP1P1, PSAT1P1, RP11-90H3.2, TAF5L, RP11-2J18.1,
RBM5, DIAPH2, FNTB, AC113404.1, RP3-341D10.1, PMS2P9, PHB1P8, RPL21P43, PNLIPRP1, AC010980.2, RP11-451O13.1, RP11-140L24.4, PPP1R11P1, ARAP1, ASAP2, SYF2P2, CFAP144, IGLV1-50, RP11-411B10.4, PTGES3P4, PMS2P10, MX2, NUTM2B, NCR2, NUDT10,
RPEL1, AC027612.1, FKBP4P1, UNC93B5, ANKRD36P1, LUC7L2, RP11-334A14.2, RP11-536C10.10, HPS4, LRRC37A15P, ST13P15, RP5-937E21.8, CTD-3092A11.1, RP4-635A23.4, REXO1L10P, KRTCAP3, EN1, ASS1P12, AP000721.4, CCR4, OAZ1, RPS24P6, KIR2DS5, PHB1P19, RPL23AP21,
MYO15A, CNNM2, ACTL7B, PHF5AP1, KRT17P2, RP11-864N7.2, TPT1P13, ANKDD1A, C19orf67, XX-FW81066F1.2, C5orf46, HMGB3P9, MYO18A, VIRMA, CTA-440B3.1, ALG1L8P, CH17-258A22.4, CYP20A1, RP11-382N13.3, CTD-3006G17.2, PPTC7, OR56A4, ACTBP7, SLC16A10, SRL,
PRORY, GPR157, RP11-573M3.3, RP11-154P18.2, KDM3A, SBK1, GLULP6, SMPD4P1, RP11-69H7.4, FOXP3, BANF1P3, RP11-643G16.4, RP11-130L8.3, YPEL5P1, CKLF-CMTM1, AP000563.2, METTL21EP, VN1R108P, ZNF790, ARL5AP4, CTC-320C6.1, RP11-365F18.3, MOXD1, TRIOBP, KNOP1P2,
FRG2DP, RPS4XP10, FRG2MP, CNGA2, RP11-276H19.4, CYSLTR1, ANKRD26P2, RPL31P2, KCTD9P4, PGAM1P13, CYP4F30P, RP11-326L9.2, KCNK7, LAPTM4BP1, CCT6P4, WASF1P1, AC011290.5, AC006499.1, FUNDC2P4, UBL5P4, AC004062.2, CTD-2535P7.1, RP11-433C9.3, CTD-2319I12.10, RTL5,
RP11-480G7.2, TUBBP9, RP11-262D11.2, RP11-124L9.6, CTD-2562G15.2, ATXN7L1, RP11-411B10.8, GOLGA2P4, BTBD6P1, WDR82P2, RP11-165H4.2, RTN3P1, RPL32P34, RP11-445P17.5, RP11-347H15.2, AL135791.1, RP11-1H8.4, SLC25A6P5, MTCO1P1, RP11-15E1.4, NAPSA, RP11-568G11.4, NIPA2P1, USHBP1, BRD7P2,
ENTPD2, VDAC1P3, RPL32P9, RP11-2H8.3, AP000347.2, RGS17P1, ZRSR2, ZBTB32, HTRA4, CERCAM, RP11-674I16.1, RP11-530A18.1, YWHAZP6, UGT2A1, RP11-24M17.5, LL22NC03-24A12.9, RP11-92K2.2, AC092570.3, CLN8, IGHV3-60, GOLGA2P9, NPM1P27, NUFIP1P1, HIPK1, SLC4A1APP1,
ACTG1P22, DEFB132, LILRB1, DR1, MOB3C, KRTAP5-7, FTH1P10, NRBF2P3, RAD52, PHF2, MTERF4, DNM1P51, RPL31P12, AP004290.1, SHISA9, NT5CP1, RP11-756P10.3, NKG7, RP11-635N19.2, CDKAL1, IGHV2OR16-5, RP4-566D2.1, RP11-507M3.1, RP11-65J3.6, ST3GAL3,
RP11-692M12.5, RP11-618P17.4, HNRNPA1P29, WASHC2FP, METTL3, RP11-543B16.2, NMD3P2, OR2K2, CCDC127, TOGARAM2, VNN3P, ZNF491, TUBA3C, CCT4P2, AC096579.13, MTMR12, ARHGAP19-SLIT1, RBM47, CTD-3105H18.16, OSTN, NFAT5, TLK2, GPR85, USE1, PTMAP3
